Transcription factor: ZNF837 (zinc finger protein 837)
Species: Homo sapiens
Database: ChEA3, GTEx co-expression library
Content: the 300 genes whose expression follows the factor's most closely across GTEx samples

Co-expressed genes (300):
FAM86C2P, PGAP3, COQ4, RPL18, SLC35H1, APH1A, PRRG2, RPS5, APRT, TEN1, COASY, SLC16A11, MVB12A, ENOSF1, ABHD14B, MARVELD2, ARHGEF5, SHPK, TMEM238, D2HGDH, GTPBP3, MEN1, METTL25B, RPS9, KDF1,
PTBP1, RPS28, RPS19, NEK8, LARGE2, INTS14, IL17RC, GTF3C2, TSTD1, NOP53, SFXN2, RPL27A, HSD17B8, RPS10, RPL7A, SNHG11, RECQL5, RER1, WDR59, RPL10A, SPINT1-AS1, ARMCX5, ACAD10, ECHDC2, ZNF512B,
ITPA, RPL36, RACK1, PIGO, RUSF1, ATF6B, ESRP2, ARHGEF19, RPL8, GRTP1, NHSL3, YDJC, EBPL, PPIL2, AKR1A1, RPL41, RPL18A, TTC31, MKS1, TMEM147-AS1, EPHX2, PRKCSH, RPS14, EPS8L2, RPS15,
PABPC1L, CERS4, NMRAL1, CLK2, RPL35, SNHG29, PHB2, RPL28, PGLS, ANXA9, ERP29, MRI1, TOP1MT, CRB3, SLC25A6, EFNA4, UNK, SGPL1, ELMO3, FBXL8, HDAC3, CDH1, SLC12A9-AS1, OR2A7, USP40,
RPL29, RPL17, LINC01806, MVK, DHRS1, VMAC, MTG1, SCAMP4, TTC39C, LRRC75B, LPIN3, LONP2, FAM174C, ARHGEF35, LSR, CDK3, SIGMAR1, TRAPPC6A, PGBD2, RPL6, TMEM80, RAB17, SEPSECS, CYP39A1, PARD6G,
AP1M2, CDK10, SACK1H, STAP2, RPS7, ALOX12P2, FBXW9, CHMP4C, TSNARE1, RPS3, TTBK2, ZNF3, RPS6KB2, QARS, OCLN, AKAP17A, COG3, RPS2, SLC39A9, HSBP1L1, AKAP6, MAP1LC3B, CAMSAP3, RPS27A, RPL19,
NXPE3, ITFG2, SHLD2, RPL11, EIF6, RNF128, WDR72, SLC39A11, FAM86EP, MTMR9, NBR2, RPL13, TRIT1, ACTR3C, BCL2L10, KATNIP, FAAH2, SRSF6, SNHG19, TMEM115, SPTLC3, RPL14, SDC1, SMO, PAIP2,
RPL12, TPRA1, ORAI3, PGAP2, HDHD3, MOGS, EEF1G, SARS2, LTO1, RPLP0, RABEP2, SH2D4A, NAGLU, TAF6L, CBLC, ANKHD1, LRBA, CCSER2, RPS12, SS18, KDELR1, CROT, C19orf48P, RNPEP, PSD4,
SORD2P, RPSA, DGCR2, ARFIP2, DNAJC22, SLC25A10, ALDH16A1, RPS15A, SLC25A13, THEM6, PYM1, MPST, ZNF700, POLR2H, NUBP2, RPS18, TRIP6, RAD9A, CTAGE8, COPZ1, UMPS, EFNA1, SYVN1, RREB1, SLC35A2,
AKTIP, EDF1, VPS37A, SH2D3A, AP1S2, PLPP6, SLC38A10, LINC00885, SDR42E1, GPAA1, HEMK1, ERBB2, WDR83OS, RPS21, LRP5L, ALDH3A2, ATP13A1, TMEM123, ERCC5, DUS1L, TMEM254, PLXNB1, MRPL49, GRHL2, PDCD4,
LTBR, LRIG3, PARD3-DT, HMGCL, NR2F6, SAPCD1, ZNF414, CCDC120, EIF3L, VPS51, ERMAP, ARSD, TRIM4, STARD5, TRAF7, ACBD4, MYCL, ADAT3, POLM, SGCB, SMUG1, ZNF205, IRF3, HHAT, SORD,
RPS16, PI4K2B, CKMT2-AS1, METTL17, IL36R, N4BP2, AJUBA, TMCO4, SPIRE1, CAAP1, ZKSCAN1, MUC15, RPL35A, ARHGEF28, DCTD, PTPRF, SMARCD2, TRMT2A, SREK1, TOM1L1, OVOL2, FBL, ZBTB22, CTNND1, HPN
